Set: Carcinoma Of Peritoneum
Species: Homo sapiens
Database: Harmonizome dataset DisGeNET Gene-Disease Associations
Link: https://www.disgenet.org/browser/0/1/0/C0948303
Set type: disease
Association: gene-disease associations curated from genetic association studies
Measurement: genetic association by data aggregation from genome-wide association and other genetic association studies

Genes (10):
BARD1, BRCA1, BRCA2, BRIP1, CDKN2A, IL6, MSH6, PALB2, RAD51C, RAD51D
